Mirror movements
Homo sapiens, PanelApp Australia gene panels (green: diagnostic grade; amber: borderline; red: low evidence)

This panel contains genes that cause isolated congenital mirror movements. It does not contain genes associated with mirror movements as a component of a syndromic phenotype.

Parent terms: is a Neurology and neurodevelopmental disorders

Genes on the panel (5):
- DCC (DCC netrin 1 receptor): green, (monoallelic; Mirror movements 1 and/or agenesis of the corpus callosum MIM#157600) PMID:20431009 PMID:25763452
- DNAL4 (dynein axonemal light chain 4): red, (biallelic; Mirror movements 3 MIM#616059) PMID:25098561 PMID:25236653
- NTN1 (netrin 1): green, (monoallelic; Mirror movements 4 MIM#618264) PMID:25763452 PMID:28945198
- RAD51 (RAD51 recombinase): green, (monoallelic; Mirror movements 2 MIM#614508) PMID:25763452 PMID:22305526
- RBM15 (RNA binding motif protein 15): red, (monoallelic; Congenital mirror movements, RBM15-related, MONDO:0016558) PMID:41058181
